microRNA set: CUUUGAA
Species: Arabidopsis thaliana
Database: miEAA, miRBase Seed family mature

microRNAs (1):
ath-miR829-5p
